Organism: Homo sapiens
Source: miEAA, GO Annotations indirect mature

microRNAs (69):
- hsa-miR-1271-3p
- hsa-miR-6859-5p
- hsa-miR-195-5p
- hsa-miR-3189-3p
- hsa-miR-125a-5p
- hsa-miR-15b-5p
- hsa-miR-598-3p
- hsa-miR-550a-3-5p
- hsa-miR-940
- hsa-miR-4726-3p
- hsa-miR-7-1-3p
- hsa-miR-124-3p
- hsa-miR-16-5p
- hsa-miR-3064-5p
- hsa-miR-19a-3p
- hsa-miR-766-5p
- hsa-miR-30d-5p
- hsa-miR-583
- hsa-miR-495-3p
- hsa-miR-4533
- hsa-miR-4312
- hsa-miR-30b-5p
- hsa-miR-4668-5p
- hsa-miR-30a-5p
- hsa-miR-6773-5p
- hsa-miR-30e-5p
- hsa-miR-7-2-3p
- hsa-miR-4712-3p
- hsa-miR-550a-5p
- hsa-miR-4306
- hsa-miR-15a-5p
- hsa-miR-4490
- hsa-miR-550b-2-5p
- hsa-miR-1909-3p
- hsa-miR-6889-3p
- hsa-miR-6893-5p
- hsa-miR-3125
- hsa-miR-6504-5p
- hsa-miR-1225-3p
- hsa-miR-122-5p
- hsa-miR-6774-5p
- hsa-miR-6891-5p
- hsa-miR-4687-3p
- hsa-miR-5688
- hsa-miR-19b-3p
- hsa-miR-6724-5p
- hsa-miR-3916
- hsa-miR-155-5p
- hsa-miR-635
- hsa-miR-128-3p
- hsa-miR-185-5p
- hsa-miR-6876-5p
- hsa-miR-30c-5p
- hsa-miR-582-3p
- hsa-miR-18a-5p
- hsa-miR-6808-5p
- hsa-miR-4641
- hsa-miR-4763-3p
- hsa-miR-125a-3p
- hsa-miR-296-5p
- hsa-miR-484
- hsa-miR-4511
- hsa-miR-1207-5p
- hsa-miR-4476
- hsa-miR-1233-3p
- hsa-miR-3173-3p
- hsa-miR-6722-3p
- hsa-miR-7974
- hsa-miR-1-3p

microRNA set: lactose biosynthetic process (GO:0005989)
